Gene set: DDX19B
Organism: Homo sapiens
Source: Harmonizome dataset Hub Proteins Protein-Protein Interactions
Set type: hub protein
Association: protein-hub protein associations from aggregated protein-protein interaction data
Measurement: association by data aggregation
DEAD (Asp-Glu-Ala-Asp) box polypeptide 19B. DEAD box proteins, characterized by the conserved motif Asp-Glu-Ala-Asp (DEAD), are putative RNA helicases. They are implicated in a number of cellular processes involving alteration of RNA secondary structure such as translation initiation, nuclear and mitochondrial splicing, and ribosome and spliceosome assembly. Based on their distribution patterns, some members of this family are believed to be involved in embryogenesis, spermatogenesis, and cellular growth and division. This gene encodes a DEAD box protein, which exhibits RNA-dependent ATPase and ATP-dependent RNA-unwinding activities. This protein is recruited to the cytoplasmic fibrils of the nuclear pore complex, where it participates in the export of mRNA from the nucleus. Multiple alternatively spliced transcript variants encoding different isoforms have been found for this gene. [provided by RefSeq, Jul 2008] (NCBI Entrez Gene Database, 11269)
Link: http://www.ncbi.nlm.nih.gov/gene/11269

Genes (73):
PAK1, ORC6, SKIC8, EFEMP2, GPX2, GLE1, TAF4, EXOSC2, NUP188, UBE2D2, CYC1, MOB1A, YAP1, SULT1A2, RAD17, SNORA1, DDX19B, GET3, ECI1, HPSE, LSP1, VPS41, PNRC1, TRPC4, TOP3A,
UBE2G2, CLPB, MED8, GPX1, EXOSC1, COX8A, GLRX3, RNF4, USO1, PGM2, MAP2K2, FAT1, NCBP1, PLCG1, SLC39A2, SEH1L, VPS36, CLP1, DIP2A, NAB2, EEF1A1, PIM1, CA2, DAD1, XBP1,
CLN3, ATG12, MSH2, GAS1, SPSB1, MNAT1, USP39, PUS7, OTUB1, BRF1, PLP2, MOGS, NR4A2, EXOSC5, CDC26, ORM2, DDI1, SOCS1, ZHX2, EGLN2, LRRN2, CDH1, CCL14
